Transcription factor: ZNF117 (zinc finger protein 117)
Species: Homo sapiens
Database: ChEA3 tissue library, breast
Content: genes co-expressed with the factor in samples of this tissue

Co-expressed genes (300):
ERV3-1, TIA1, PCMTD1, DMTF1, N4BP2L2, ZNF33A, CFAP44, SECISBP2, MDM4, RP11-1023L17.1, AHSA2P, ZNF83, ZBTB37, RCOR3, ALG13, POLI, CCDC14, ZNF160, ATOSA, UBN2, ZMAT1, LDLRAD4, ANKRD10, TRAF5, ZNF518A,
RP11-568K15.1, ZNF514, POGZ, PATJ, LRRC37A2, ZNF280D, PCGF3, ZKSCAN1, ZNF43, ZC3H6, ZNF33B, PARP6, DDX17, NPHP3, ENOSF1, TARBP1, LRRC37A3, TTC6, PHC3, GOLGA2P5, KHDC4, NAIP, RNF115, SENP6, ZNF91,
GSAP, RABGAP1L, AMY2B, ZNF107, DIP2A, AGO4, GTF2IRD2B, TTLL3, ZNF292, GABBR1, STK36, LUC7L2, YPEL2, MBD5, GABPB2, SETMAR, CCT6A3P, ZNF84, GOLGA8N, RSRP1, KANSL3, ASH1L, NHLRC3, RP11-124L9.2, CCNT2,
USF3, ZNF37BP, ICA1, WDR27, INTS3, PTBP2, CMAHP, ZNF875, BMS1P1, FARP1, ZNF700, ZNF767P, ZNF789, PTPN18, DMAC2L, MCF2L, PLEKHH2, ZDHHC21, ZNF337, TNRC6A, RABL2A, EVL, FMO5, ZNF251, ZNF682,
BAZ2B, NAPB, ZNF780B, NPIPB4, ABI2, MPV17L, BRWD1, HERC1, ZNF587, CEP162, ARSG, ARID1B, TMEM63A, ATAD2B, SPICE1, RGPD6, DNAH14, NBPF19, GRHL1, GOLGA8A, SHPRH, NKTR, CFLAR, ZNF680, NPIPA1,
USP34, MON2, RAB11FIP1P1, GK5, TTC3, ADGRV1, AP000769.1, CLK2, VPS13B, EP400P1, PNISR, CARD8, ARHGEF38, SMG1, ZNF254, RFX3, ELMOD3, CCDC191, OGA, SH3BGRL, CCNL2, DPY19L3, RBM5, RP11-488L18.4, ZC3H11A,
PILRB, INO80D, N4BP2L1, ZMYM2, HERC2P9, NOTCH2NLA, VPS8, LPP, MARCHF1, IKBKB, LRIG2, AGAP6, PHF11, ZNF708, ZNF528, MLPH, AKAP9, CLK1, CLEC2D, PCMTD2, WSB1, SMG1P1, RBM6, CSAD, RP11-274B21.1,
DCAF8, MYB, NBPF10, SLC35A3, ZNF736, WASH5P, AF011889.5, ECHDC2, XRN1, RNF213, BMP2KL, ZNF814, ETNK1, GCC2, DDX3P1, RP11-504P24.3, ABCA5, SZT2, ZNF641, RAPGEF5, AP000347.2, GTF2IP1, MYO6, TBL1XR1, PBX1,
OFD1, SPEF2, MBTD1, SYNE2, ATF7IP2, GIGYF1, SREK1, ANKRD36, HEATR5B, MGAT4A, EFCAB13, RP11-124L9.1, C1QTNF6, AC026348.1, CCDC7, CLMN, MTERF4, ZNF862, CH17-64J14.4, LGALS8, ANKRD36B, SMG1P3, RP11-33B1.1, ARSD, STAG3L5P,
DMXL2, C2orf68, PHIP, ZNF266, TMEM198B, OGT, PAN3, TRIM52, RPL32P3, AC024560.3, UVSSA, PAXBP1, LAMP5, PEX1, RGL2, NR2C2, POLR2J3, TPTEP1, AGAP4, CHD2, NPIPB5, TTC39B, NOL4L, SMAD2, DGKH,
KMT2E, KLRA1P, MRTFB, TTC14, POLR1HASP, PLCL1, NCOA1, TC2N, BRD10, C12orf76, RP11-453N18.1, IRAK4, RBM39, GTF2IP20, SFT2D2, CHD6, ARID4B, ALMS1, NBPF11, DRC8, GOLGB1, MCM9, SPDYE16, SH3YL1, ANGEL2,
ST8SIA6, MINDY1, DNAH5, GRK3, TRAPPC3L, ZNF841, TRIM45, AGO3, KALRN, SLC25A16, ZNF429, CCDC171, REV1, FRY, ZNF577, REL, ZFP14, CMYA5, OCLN, KLHL24, GSTM2, AUTS2, IQCK, TIGD1, THBS3
